# RP11-488I20.9

Organism: Homo sapiens
Source: miEAA, NPInter mature

microRNAs (2):
hsa-miR-223-3p hsa-miR-338-3p
